# acute megakaryocytic leukemia

Organism: Drosophila melanogaster
Source: Alliance of Genome Resources disease annotations
Evidence codes: IEA electronic annotation

An acute myeloid leukemia that derives from blood-forming tissue in which megakaryocytes proliferate in the bone marrow and circulate in the blood in large numbers.

Associated genes (4):
- E(z) (Enhancer of zeste): implicated via orthology, IEA based on EZH2 (Hsa)
- sens-2 (senseless-2): marker via orthology, IEA based on GFI1B (Hsa)
- hop (hopscotch): implicated via orthology, IEA based on JAK3 (Hsa)
- Mrtf (Myocardin-related transcription factor): implicated via orthology, IEA based on MRTFA (Hsa)

Further genes annotated to more specific terms (2):
srp GATAd

Identifier: DOID:8761
Synonyms: acute megakaryoblastic leukaemia, FAB M7; acute megakaryoblastic leukemia; acute megakaryoblastic leukemia, FAB M7; acute megakaryoblastic leukemias; Acute Megakaryocytic Leukemias; acute myeloid leukemia, M7
Parent terms: is a acute myeloid leukemia
Child terms with annotated genes: myeloid leukemia associated with Down Syndrome (2)
